cystinuria
Homo sapiens, Harmonizome dataset DISEASES Text-mining Gene-Disease Association Evidence Scores

An amino acid metabolic disorder that involves the formation of cystine stones in the kidneys, ureter, and bladder. (Human Disease Ontology, DOID_9266)

Set type: disease
Association: gene-disease associations from automated text-mining of biomedical literature
Measurement: association by text-mining

Genes (54):
SLC3A1, SLC7A9, PREPL, CAMKMT, PPM1B, SLC7A10, SLC3A2, SLC1A5, SCCPDH, SLC7A7, SLC7A14, SLC7A11, F10, SLC7A5, SLC6A19, PREP, CLCN5, SLC7A6, CNDP2, AGXT, UNG, GPR162, PMAIP1, EMP1, SUCLG1,
APRT, PTOV1, XDH, MCAT, GRHPR, GATM, ZYX, SLC34A1, PLCH2, CNR2, ASL, SCNN1B, PPARGC1B, CUBN, PER2, IGLV7-43, CLCNKB, CACNA1S, OCRL, CHRM3, GSS, PER1, GK, ASS1, PC,
ADSL, CANX, CASR, LYZ
